# regulation of embryonic cell shape (GO:0016476)

Organism: Drosophila melanogaster
Source: FlyEnrichr library GO Biological Process GeneRIF Predicted zscore
Set type: genes predicted for the term from their co-expression with genes already linked to it

Genes (19):
- Akap200 (A kinase anchor protein 200)
- aop (anterior open)
- arm (armadillo)
- CycY (Cyclin Y)
- gbb (glass bottom boat)
- Git (G protein-coupled receptor kinase interacting ArfGAP)
- Lam (Lamin)
- Pabp2 (Pabp2)
- pod1 (pod1 coronin)
- ptc (patched)
- pzg (putzig)
- robo2 (roundabout 2)
- Src42A (Src oncogene at 42A)
- tgo (tango)
- Traf4 (TNF-receptor-associated factor 4)
- tsh (teashirt)
- Vang (Van Gogh)
- wg (wingless)
- Wnt5 (Wnt oncogene analog 5)
